# ZFP62 (ZFP62 zinc finger protein)

Organism: Homo sapiens
Source: ChEA3 tissue library, muscle
Content: genes co-expressed with the factor in samples of this tissue

Co-expressed genes (300):
GPBP1, KRIT1, ZNF33A, APPL1, ZNF248, RBL2, KRR1, GPBP1L1, ZNF658, TRAPPC11, ZNF510, PDIK1L, ZFYVE9, RBL1, MLH3, OXR1, CUL5, SYNJ2BP, VEZF1, ZNF181, USO1, TRMT13, ARMC8, RB1CC1, ZNF41,
CBR4, SMAD4, SNX13, GCFC2, TOGARAM1, IBTK, TTC21B, HCFC2, NEDD1, ZNF25, MORC3, CRKL, NR1D2, ZNF770, ZNF17, TOMM70, DPP8, FBXW7, RMP64, ZNF252P, CEP70, TDRD3, PEX1, USP47, EXOC8,
UBE3A, PPM1A, ZBTB44, OMA1, SPAST, CACUL1, URI1, ZNF594, TRAPPC8, ICE1, RPS6KB1, BRD10, ANGPTL1, KIAA1143, RBM41, REV1, RABEP1, LARP1B, SIX4, ZSCAN26, PTPN4, TPP2, HECTD1, RHOT1, CDKAL1,
AGGF1, MRPS30, SOS2, FAN1, EXOC6, ZFX, ELK4, ZNF776, CCDC43, NAA30, KTN1, WAPL, BBS2, TCAIM, GIN1, PCMTD1, ZNF24, PYGO1, HBS1L, PCM1, ZNF148, ZC3H11A, PPP1CB, NEK4, ZFP3,
IKZF2, KIAA0408, GOLGA4, FBXL5, AGTPBP1, TSNAX, ZNF644, UFL1, MAP3K4, KLHL8, CLASP2, VCPIP1, YTHDC2, PGGT1B, SP4, ZNF879, EIF4B, NR3C2, ACBD5, SENP6, DZIP3, TRIP11, SPOP, THAP9, NAA50,
STYX, USP25, SLC25A46, UBR2, TLK2, SEPSECS, VEZT, RMND5A, ZBTB6, DDX6, KBTBD7, FXR1, MTR, NHLRC3, GIGYF2, ROCK2, MSL2, BIVM, BKGD, TARBP1, ZNF507, PPP2R3A, RPS6KA3, FAM185A, ZYG11B,
FBXL4, PPP6R3, SFMBT1, PLEKHF2, ENPP4, CCSER2, BLTP1, PTER, MED13, PCMTD2, NAPEPLD, USP9X, KPNA4, CNST, ELF2, ZMYM4, ZXDA, RBSN, CEP350, KLHL27, IDE, ZC3H12C, FBXO34, RBM26, ZNF501,
LRPPRC, USP24, ZNF658B, CRBN, PHF3, FASTKD2, OTUD4, DNAJC16, STX17, TMLHE, TRMT1L, C3orf49, MTREX, TMEM170B, FANCM, VWA8, LNPK, CLPX, PURA, ZNF420, ANKRD26, FBXO3, DIS3L, ZNF780B, ZNF573,
ATG2B, PRKG1, ZNF615, PPP1R3A, PPP6C, ZNF790, ZNF514, PEX13, ZNF189, SIM1, COX15, KLHDC10, FOXJ3, FEM1C, IGIP, HSF2, ZNF577, LMBRD2, RBAK, MBNL1, KLHL41, FBXO45, GTF2A1, SOCS6, GUF1,
MIA2, TUT4, DCUN1D1, TNKS2, ESCO1, BICRAL, POLR2M, DNAJA2, C2CD5, SNX27, OSGEPL1, DDX59, ZNF671, KAT2B, XK, UBR3, EXOC4, IPO7, CNOT4, NHLRC2, ZFP91, FOXN3, SCAPER, ITGB6, COQ7,
RDX, FBXL3, HELQ, PCF11, MID2, MPP7, ACOX1, ARPP19, ZNF45, KLHL31, BRWD1, QRSL1, TXLNB, ZNF197, THAP12, RCOR3, PRKAA2, ZNF680, KIF1B, RC3H1, FYTTD1, SPG11, ZNF606, SWT1, DYRK1A,
MTMR10, NADK2, ATE1, CACNA2D1, LARP4, LRRC39, DBT, TMCC1, USP38, SAR1B, MTNAP1, AGL, CUL3, TSC1, FNIP1, MYBPC1, FAM13C, CIPC, RNF170, WDR7, AKAP19, RAD17, ANO5, DENND1B, SESN1
